GO term: L-lysine:L-arginine antiporter activity
Species: Bos taurus
Database: Gene Ontology annotations
Description: Enables the transfer of a solute or solutes from one side of a membrane to the other according to the reaction: L-lysine(out) + L-arginine(in) = L-lysine(in) + L-arginine(out).
Identifier: GO:0106439
Parent terms: is a L-lysine transmembrane transporter activity; is a antiporter activity; is a L-arginine transmembrane transporter activity
Aspect: molecular function
Evidence codes: IEA electronic annotation; ISS sequence or structural similarity

Genes annotated directly (2):
- SLC25A29 (solute carrier family 25 member 29): enables, ISS
- SLC7A6 (solute carrier family 7 member 6): enables, IEA
